extracellular matrix binding
Canis lupus familiaris, Gene Ontology annotations

Binding to a component of the extracellular matrix.

Identifier: GO:0050840
Synonyms: extracellular matrix constituent binding
Parent terms: is a binding
Child terms with annotated genes: laminin binding (20); microfibril binding (4)
Aspect: molecular function
Evidence codes: IBA biological aspect of ancestor; IEA electronic annotation

Genes annotated directly (2):
- CD248 (CD248 molecule): enables, IBA; IEA
- VTN (vitronectin): enables, IBA; IEA

Genes annotated directly: enables, IEA (22):
ITGAV, TGFBI, SPARC, ELN, DMP1, OLFML2A, SPOCK1, SPOCK2, NID1, FSTL3, SSC5D, SMOC1, SMOC2, THBS1, ITGA2B, ADAMTS5, BGN, SPOCK3, SPP1, DCN, OLFML2B, SPARCL1

Further genes annotated to more specific terms (21):
A0A8I3PXB6, ACHE, ADAMTSL2, ADGRG6, AGRN, BCAM, CTSS, DAG1, GPC1, ITGB1, LGALS1, LGALS3, LRRC15, LTBP1, LTBP2, NTN4, PLEKHA2, PXDN, RPSA, TINAGL1, VWA1
